# myoblast proliferation

Organism: Mus musculus
Source: miEAA, miRPathDB GO Biological process mature

microRNAs (2):
- mmu-miR-142a-5p
- mmu-miR-186-5p
